GO term: tricuspid valve formation
Species: Homo sapiens
Database: Gene Ontology annotations
Description: The developmental process pertaining to the initial formation of the tricuspid valve from unspecified parts. This process begins with the specific processes that contribute to the appearance of the discrete structure and ends when the structural rudiment is recognizable.
Identifier: GO:0003195
Parent terms: is a atrioventricular valve formation; part of tricuspid valve morphogenesis
Aspect: biological process
Evidence codes: IEA electronic annotation; ISS sequence or structural similarity

Genes annotated directly (1):
- ZFPM1 (zinc finger protein, FOG family member 1): involved in, ISS; IEA
